Organism: Homo sapiens
Source: Human Reference Atlas ASCT+B tables
Organ: small intestine

Gene markers (2):
COL6A2, COL6A1

Cell type: fibroblast, small intestine
Located in: Lamina propria/Gut associated lymphoid tissue (GALT)
